Organism: Canis lupus familiaris
Source: Gene Ontology annotations
Aspect: biological process
Evidence codes: IEA electronic annotation

Genes annotated directly (1):
- ADAM10 (ADAM metallopeptidase domain 10): involved in, IEA

Further genes annotated to more specific terms (144):
TLR3, CXCR3, RECK, BTG1, C5, SARS1, GREM1, RGCC, RELA, TNFRSF12A, ADGRB1, LRG1, CREB3L1, ADGRB2, CXCL12, EPHA2, WNK1, STAB1, THBS2, DAB2IP, ADGRB3, CLDN5, ANGPTL3, HIPK2, CXCL8,
FLT1, SEMA3E, CCBE1, HGS, GDF2, HMOX1, PLCG1, ANGPT4, CCR3, AQP1, FASLG, JCAD, COL4A3, CDH5, FOXC2, SEMA4A, C3AR1, ATF2, TIE1, EFNA3, FOXO4, AGGF1, AGO2, PTK2B, CXCL10,
FGF1, XBP1, TNF, PLXND1, PGF, HK2, AKT3, COL4A2, ISL1, ITGB8, PGK1, PRKCB, JAK1, APOH, HRG, ANGPTL7, TGFB2, ITGA5, RNH1, PDPK1, VASH1, PRKD2, PIK3CG, BMPER, NAXE,
SP100, TNN, ABL1, TSPAN18, THBS4, ADGRA2, SIRT6, VEGFB, AGO1, VEGFD, SFRP2, HIF1A, VEGFC, RHOB, GATA4, WNT5A, THBS1, RAPGEF3, GATA6, CLIC3, KDR, ECSCR, VASH2, BRCA1, TGM2,
GLUL, FOXJ2, KRIT1, PML, VEGFA, CD36, ANXA3, CCR2, PPP1R16B, TEK, EMILIN2, GATA2, DSG2, C5AR1, TGFB1, CTNNB1, ALOX5, EMILIN1, EGLN1, TNMD, PIK3CB, SP1, MTDH, SERPINE1, ATP2B4,
HSPB6, IL1B, CNMD, SERPINF1, SPRED1, LEP, RHOJ, CD34, ECM1, MINAR1, ISM1, NODAL, JMJD8, KLF2, EPHA1, HOXA5, C3, SPHK1, OR10J5

GO term: regulation of vasculature development
Any process that modulates the frequency, rate or extent of vasculature development.
Identifier: GO:1901342
Parent terms: is a regulation of multicellular organismal development
Regulates: regulates vasculature development
Child terms with annotated genes: regulation of angiogenesis (141); negative regulation of vasculature development (53); positive regulation of vasculature development (80)
